GO term: positive regulation of nephron tubule epithelial cell differentiation
Species: Gallus gallus
Database: Gene Ontology annotations
Description: Any process that activates or increases the frequency, rate or extent of nephron tubule epithelial cell differentiation.
Identifier: GO:2000768
Parent terms: is a positive regulation of epithelial cell differentiation; is a regulation of nephron tubule epithelial cell differentiation
Regulates: positively regulates nephron tubule epithelial cell differentiation
Aspect: biological process
Evidence codes: IEA electronic annotation; ISS sequence or structural similarity

Genes annotated directly (2):
- LHX1 (LIM homeobox 1): involved in, IEA; ISS
- PROM1 (prominin 1): involved in, IEA
